Phenotype: Polydipsia
Species: Homo sapiens
Database: Human Phenotype Ontology gene annotations
Description: Excessive thirst manifested by excessive fluid intake.
Identifier: HP:0001959
Synonyms: Extreme thirst
Parent terms: is a Abnormal drinking behavior

Genes with this phenotype in their diseases (52):
- AQP2 (aquaporin 2): diabetes insipidus, nephrogenic, autosomal (OMIM:125800, 3/3); Arginine vasopressin resistance (ORPHA:223, frequent)
- HESX1 (HESX homeobox 1): Septo-optic dysplasia spectrum (ORPHA:3157, occasional)
- PROKR2 (prokineticin receptor 2): Septo-optic dysplasia spectrum (ORPHA:3157, occasional)
- CACNA1D (calcium voltage-gated channel subunit alpha1 D): Primary hyperaldosteronism-seizures-neurological abnormalities syndrome (ORPHA:369929, frequent)
- CLDN10 (claudin 10): HELIX syndrome (OMIM:617671)
- SLC12A3 (solute carrier family 12 member 3): Gitelman syndrome (OMIM:263800); Gitelman syndrome (ORPHA:358, very rare)
- NLRP3 (NLR family pyrin domain containing 3): Familial cold urticaria (ORPHA:47045, occasional)
- NPHP1 (nephrocystin 1): Senior-Loken syndrome 1 (OMIM:266900, 4/8); nephronophthisis 1 (OMIM:256100)
- CISD2 (CDGSH iron sulfur domain 2): Wolfram syndrome (ORPHA:3463, very frequent)
- HPSE2 (heparanase 2 (inactive)): Urofacial syndrome (ORPHA:2704, occasional)
- KCNJ1 (potassium inwardly rectifying channel subfamily J member 1): Bartter disease type 2 (OMIM:241200)
- SLC5A2 (solute carrier family 5 member 2): familial renal glucosuria (OMIM:233100)
- FGFR1 (fibroblast growth factor receptor 1): Septo-optic dysplasia spectrum (ORPHA:3157, occasional)
- CYP11B1 (cytochrome P450 family 11 subfamily B member 1): Familial hyperaldosteronism type I (ORPHA:403, occasional)
- INSR (insulin receptor): Rabson-Mendenhall syndrome (ORPHA:769, occasional)
- LRIG2 (leucine rich repeats and immunoglobulin like domains 2): Urofacial syndrome (ORPHA:2704, occasional)
- NPHP4 (nephrocystin 4): Senior-Loken syndrome 4 (OMIM:606996); nephronophthisis 4 (OMIM:606966)
- NEK8 (NIMA related kinase 8): polycystic kidney disease 8 (OMIM:620903, 1/1); nephronophthisis 9 (OMIM:613824, 3/3)
- BSND (barttin CLCNK type accessory subunit beta): Bartter disease type 4A (OMIM:602522, 1/1)
- TRANK1 (tetratricopeptide repeat and ankyrin repeat containing 1): Kleine-Levin syndrome (ORPHA:33543, occasional)
- CLCNKB (chloride voltage-gated channel Kb): Gitelman syndrome (ORPHA:358, very rare)
- CDC73 (cell division cycle 73): Parathyroid carcinoma (ORPHA:143, frequent); Hyperparathyroidism-jaw tumor syndrome (ORPHA:99880, frequent)
- CILK1 (ciliogenesis associated kinase 1): Cranioectodermal dysplasia 6 (OMIM:621337, 3/3)
- AVPR2 (arginine vasopressin receptor 2): Arginine vasopressin resistance (ORPHA:223, frequent); diabetes insipidus, nephrogenic, X-linked (OMIM:304800, 3/3)
- DCDC2 (doublecortin domain containing 2): Senior-Boichis syndrome (ORPHA:84081, frequent)
- ARNT2 (aryl hydrocarbon receptor nuclear translocator 2): Septo-optic dysplasia spectrum (ORPHA:3157, occasional)
- SOX3 (SRY-box transcription factor 3): Septo-optic dysplasia spectrum (ORPHA:3157, occasional)
- NPHP3 (nephrocystin 3): nephronophthisis 3 (OMIM:604387, 7/16)
- PKHD1 (PKHD1 ciliary IPT domain containing fibrocystin/polyductin): Autosomal recessive polycystic kidney disease (ORPHA:731, occasional)
- KCNJ10 (potassium inwardly rectifying channel subfamily J member 10): EAST syndrome (ORPHA:199343, frequent); EAST syndrome (OMIM:612780)
- IL6 (interleukin 6): type 1 diabetes mellitus 1 (OMIM:222100)
- SLC41A1 (solute carrier family 41 member 1): nephronophthisis-like nephropathy 2 (OMIM:619468, 2/2)
- AVP (arginine vasopressin): Hereditary arginine vasopressin deficiency (ORPHA:30925, very frequent)
- WFS1 (wolframin ER transmembrane glycoprotein): Wolfram syndrome (ORPHA:3463, very frequent)
- BBS2 (Bardet-Biedl syndrome 2): Bardet-Biedl syndrome 2 (OMIM:615981, 1/1)
- LZTFL1 (leucine zipper transcription factor like 1): Bardet-Biedl syndrome 17 (OMIM:615994, 3/4)
- PAX4 (paired box 4): maturity-onset diabetes of the young type 9 (OMIM:612225, 1/1)
- DZIP1L (DAZ interacting zinc finger protein 1 like): Autosomal recessive polycystic kidney disease (ORPHA:731, occasional)
- HSD11B2 (hydroxysteroid 11-beta dehydrogenase 2): Apparent mineralocorticoid excess (ORPHA:320, frequent)
- SOX2 (SRY-box transcription factor 2): Septo-optic dysplasia spectrum (ORPHA:3157, occasional)
- CTNS (cystinosin, lysosomal cystine transporter): nephropathic cystinosis (OMIM:219800, 8/13); Infantile nephropathic cystinosis (ORPHA:411629, very frequent); Juvenile nephropathic cystinosis (ORPHA:411634, occasional)
- HNF1B (HNF1 homeobox B): HNF1B-related autosomal dominant tubulointerstitial kidney disease (ORPHA:93111, occasional)
- CD4 (CD4 molecule): Whipple disease (ORPHA:3452, occasional)
- OTX2 (orthodenticle homeobox 2): Septo-optic dysplasia spectrum (ORPHA:3157, occasional)
- TMEM67 (transmembrane protein 67): Senior-Boichis syndrome (ORPHA:84081, frequent); nephronophthisis 11 (OMIM:613550)
- IRF4 (interferon regulatory factor 4): Whipple disease (ORPHA:3452, occasional)
- CYP11B2 (cytochrome P450 family 11 subfamily B member 2): Familial hyperaldosteronism type I (ORPHA:403, occasional)
- CASR (calcium sensing receptor): neonatal severe primary hyperparathyroidism (OMIM:239200)
- CLDN16 (claudin 16): renal hypomagnesemia 3 (OMIM:248250, 35/40)
- BBS9 (Bardet-Biedl syndrome 9): Bardet-Biedl syndrome 9 (OMIM:615986, 1/1)
- HNF1A (HNF1 homeobox A): type 1 diabetes mellitus 1 (OMIM:222100)
- KCNJ5 (potassium inwardly rectifying channel subfamily J member 5): familial hyperaldosteronism type III (OMIM:613677, occasional); Familial hyperaldosteronism type III (ORPHA:251274, occasional)

Genes in whose patients this phenotype was looked for and not seen (2):
- ABCC8 (ATP binding cassette subfamily C member 8): maturity-onset diabetes of the young type 12 (OMIM:621196, 0/1)
- KL (klotho): tumoral calcinosis, hyperphosphatemic, familial, 3 (OMIM:617994, 0/1)
